GO term: racemase and epimerase activity, acting on carbohydrates and derivatives
Species: Xenopus laevis
Database: Gene Ontology annotations
Description: Catalysis of a reaction that alters the configuration of one or more chiral centers in a carbohydrate molecule.
Identifier: GO:0016857
Parent terms: is a racemase and epimerase activity
Child terms with annotated genes: UDP-N-acetylglucosamine 4-epimerase activity (2); UDP-glucose 4-epimerase activity (2); aldose 1-epimerase activity (1); D-ribulose-phosphate 3-epimerase activity (1); UDP-N-acetylglucosamine 2-epimerase activity (2); heparosan-N-sulfate-glucuronate 5-epimerase activity (2); chondroitin-glucuronate 5-epimerase activity (1); N-acylglucosamine 2-epimerase activity (1)
Aspect: molecular function
Evidence codes: IEA electronic annotation

Genes annotated directly (1):
- rpe.S (ribulose-5-phosphate-3-epimerase S homeolog): enables, IEA

Further genes annotated to more specific terms (9):
gale.S, dse.S, glce.S, galm.L, gne.L, gale.L, gne.S, renbp.L, glce.L
